Crocidura wuchihensis: curated Gene Ontology annotations
Source: UniProt-GOA
Evidence codes: ISS sequence or structural similarity

mitochondrial inner membrane (cellular component, GO:0005743)
- MT-CYB (Cytochrome b): located in, ISS
